# ALG14

Organism: Homo sapiens
Source: Harmonizome dataset Pathway Commons Protein-Protein Interactions
Set type: interacting protein
Association: protein-protein associations from low-throughput or high-throughput protein-protein interaction data
Measurement: association by data aggregation

ALG14, UDP-N-acetylglucosaminyltransferase subunit. This gene is a member of the glycosyltransferase 1 family. The encoded protein and ALG13 are thought to be subunits of UDP-GlcNAc transferase, which catalyzes the first two committed steps in endoplasmic reticulum N-linked glycosylation. Mutations in this gene have been linked to congenital myasthenic syndrome (CMSWTA). Alternatively spliced transcript variants have been identified. [provided by RefSeq, Mar 2015] (NCBI Entrez Gene Database, 199857)

Genes (1):
- UBC (ubiquitin C)

Link: http://www.ncbi.nlm.nih.gov/gene/199857
